Set: mir346
Organism: Homo sapiens
Source: Harmonizome dataset GeneRIF Biological Term Annotations
Set type: biological term
Association: gene-biological term associations from literature-supported statements describing functions of genes
Measurement: association by literature curation
microRNA 346. microRNAs (miRNAs) are short (20-24 nt) non-coding RNAs that are involved in post-transcriptional regulation of gene expression in multicellular organisms by affecting both the stability and translation of mRNAs. miRNAs are transcribed by RNA polymerase II as part of capped and polyadenylated primary transcripts (pri-miRNAs) that can be either protein-coding or non-coding. The primary transcript is cleaved by the Drosha ribonuclease III enzyme to produce an approximately 70-nt stem-loop precursor miRNA (pre-miRNA), which is further cleaved by the cytoplasmic Dicer ribonuclease to generate the mature miRNA and antisense miRNA star (miRNA*) products. The mature miRNA is incorporated into a RNA-induced silencing complex (RISC), which recognizes target mRNAs through imperfect base pairing with the miRNA and most commonly results in translational inhibition or destabilization of the target mRNA. The RefSeq represents the predicted microRNA stem-loop. [provided by RefSeq, Sep 2009] (NCBI Entrez Gene Database, 442911)

Genes (5):
TNF, BTK, ZFP36, IL18, MIR346
